Organism: Mus musculus
Source: SMPDB, Enrichment Map gene sets
Note: members projected from human orthologs

Genes (15):
Abcc4, Abcc5, Adk, Aox1, Gmps, Hprt1, Impdh1, Ppat, Rac1, Slc28a2, Slc28a3, Slc29a1, Slc29a2, Tpmt, Xdh

Pathway: Mercaptopurine Metabolism Pathway
Identifier: SMP0000609
